GO0043491 protein kinase b signaling cascade
Homo sapiens, miEAA, miRWalk GO mature

microRNAs (94):
- hsa-let-7b-5p
- hsa-miR-1-3p
- hsa-miR-101-3p
- hsa-miR-103a-3p
- hsa-mir-106a
- hsa-mir-106b
- hsa-miR-106b-5p
- hsa-miR-107
- hsa-miR-124-3p
- hsa-miR-125a-5p
- hsa-miR-125b-5p
- hsa-miR-126-3p
- hsa-miR-128-3p
- hsa-miR-1296-5p
- hsa-miR-130b-5p
- hsa-miR-140-5p
- hsa-miR-141-3p
- hsa-miR-143-3p
- hsa-miR-144-3p
- hsa-miR-145-5p
- hsa-miR-148a-3p
- hsa-miR-148b-3p
- hsa-miR-149-3p
- hsa-miR-149-5p
- hsa-miR-150-5p
- hsa-miR-152-3p
- hsa-miR-155-5p
- hsa-miR-15b-5p
- hsa-miR-16-5p
- hsa-miR-17-5p
- hsa-miR-181b-5p
- hsa-miR-181d-5p
- hsa-miR-182-5p
- hsa-miR-185-5p
- hsa-miR-18a-5p
- hsa-miR-192-5p
- hsa-miR-193b-3p
- hsa-miR-194-5p
- hsa-miR-199a-5p
- hsa-miR-199b-5p
- hsa-miR-19a-3p
- hsa-miR-19b-3p
- hsa-miR-200b-3p
- hsa-miR-200c-3p
- hsa-miR-203a-3p
- hsa-miR-204-5p
- hsa-miR-20a-5p
- hsa-miR-21-5p
- hsa-miR-214-3p
- hsa-miR-215-5p
- hsa-miR-216a-5p
- hsa-miR-217-5p
- hsa-miR-22-3p
- hsa-miR-221-3p
- hsa-miR-222-3p
- hsa-miR-223-3p
- hsa-miR-23a-3p
- hsa-miR-23b-3p
- hsa-miR-24-3p
- hsa-miR-25-3p
- hsa-miR-26a-5p
- hsa-miR-26b-5p
- hsa-miR-296-3p
- hsa-miR-29a-3p
- hsa-miR-29b-3p
- hsa-miR-302a-3p
- hsa-miR-302b-3p
- hsa-miR-302c-3p
- hsa-miR-302d-3p
- hsa-miR-30a-3p
- hsa-miR-30c-5p
- hsa-miR-335-5p
- hsa-miR-34a-5p
- hsa-miR-374a-5p
- hsa-miR-375-3p
- hsa-miR-423-5p
- hsa-miR-429
- hsa-miR-451a
- hsa-miR-494-3p
- hsa-miR-519a-3p
- hsa-miR-519c-3p
- hsa-miR-519d-3p
- hsa-miR-615-3p
- hsa-miR-633
- hsa-miR-7-5p
- hsa-miR-744-5p
- hsa-miR-877-3p
- hsa-miR-877-5p
- hsa-miR-9-5p
- hsa-miR-92a-3p
- hsa-miR-93-5p
- hsa-miR-940
- hsa-miR-96-5p
- hsa-miR-98-5p
